Organism: Caenorhabditis elegans
Source: Gene Ontology annotations
Aspect: molecular function
Evidence codes: IBA biological aspect of ancestor; IEA electronic annotation; ISS sequence or structural similarity

Genes annotated directly (1):
- fah-1: enables, IEA; ISS; IBA

GO term: fumarylacetoacetase activity
Catalysis of the reaction: 4-fumarylacetoacetate + H2O = acetoacetate + fumarate + H+.
Identifier: GO:0004334
Parent terms: is a hydrolase activity, acting on carbon-carbon bonds, in ketonic substances
